Compound: MALEIMIDE
Species: Homo sapiens
Database: DSigDB
Evidence: ChEMBL activity

Targets (1):
- EHMT2 (euchromatic histone lysine methyltransferase 2): Potency 1995.3 nM
